Organism: Gallus gallus
Source: Gene Ontology annotations
Aspect: molecular function
Evidence codes: IBA biological aspect of ancestor; IEA electronic annotation

Genes annotated directly (1):
- SLC23A1 (solute carrier family 23 member 1): enables, IBA; IEA

GO term: L-ascorbate:sodium symporter activity
Enables the transfer of a solute or solutes from one side of a membrane to the other according to the reaction: L-ascorbate(out) + Na+(out) = L-ascorbate(in) + Na+(in).
Identifier: GO:0008520
Parent terms: is a organic acid:sodium symporter activity; is a carbohydrate:monoatomic cation symporter activity; is a monosaccharide transmembrane transporter activity; is a carboxylic acid transmembrane transporter activity
